mitochondrial DNA depletion syndrome 13
Xenopus laevis, Alliance of Genome Resources disease annotations

A mitochondrial DNA depletion syndrome that is characterized by early infantile onset of encephalopathy, hypotonia, lactic acidosis, and severe global developmental delay, and has material basis in autosomal recessive inheritance of homozygous mutation in the F-box and leucine-rich repeat protein 4 gene on chromosome 6q16.

Identifier: DOID:0080131
Synonyms: FBXL4 deficiency; FBXL4-related condition; FBXL4-related encephalomyopathic mitochondrial DNA depletion syndrome; mitochondrial DNA depletion syndrome 13 (encephalomyopathic type); MTDPS13
Parent terms: is a autosomal recessive disease; is a mitochondrial DNA depletion syndrome; is a mitochondrial encephalomyopathy
Evidence codes: IEA electronic annotation

Associated genes (2):
- fbxl4.L (F-box and leucine-rich repeat protein 4 L homeolog): implicated via orthology, IEA based on FBXL4 (Hsa)
- fbxl4.S (F-box and leucine-rich repeat protein 4 S homeolog): implicated via orthology, IEA based on FBXL4 (Hsa)
